Disease: endometrial adenocarcinoma
Species: Caenorhabditis elegans
Database: Alliance of Genome Resources disease annotations
Description: An endometrial carcinoma that derives from epithelial cells of glandular origin.
Identifier: DOID:2870
Synonyms: adenocarcinoma of endometrium; adenocarcinoma of the endometrium; adenocarcinoma of uterus; EEC; endometrial adenoacanthoma; endometrial endometrioid adenocarcinoma
Parent terms: is a adenocarcinoma; is a Endometrioid Carcinomas
Child terms with annotated genes: endometrial serous adenocarcinoma (1)
Evidence codes: IEA electronic annotation

Associated genes (15):
- gpx-3 (Glutathione peroxidase 3): marker via orthology, IEA based on Gpx3 (Rno)
- let-526 (ARID domain-containing protein): implicated via orthology, IEA based on ARID1A (Hsa)
- let-60 (Ras protein let-60): implicated via orthology, IEA based on Kras (Rno)
- gpx-4 (Glutathione peroxidase): marker via orthology, IEA based on Gpx3 (Rno)
- mpk-1 (Mitogen-activated protein kinase mpk-1): implicated via orthology, IEA based on MAPK1 (Hsa), MAPK3 (Hsa)
- ZK154.4 (uncharacterized protein): marker via orthology, IEA based on EBAG9 (Hsa)
- jun-1 (BZIP domain-containing protein;Transcription factor jun-1): marker via orthology, IEA based on JUN (Hsa)
- gpx-5 (Glutathione peroxidase): marker via orthology, IEA based on Gpx3 (Rno)
- C54G4.4 (Sushi, von Willebrand factor type A, EGF and pentraxin domain-containing protein 1): marker via orthology, IEA based on CD55 (Hsa)
- tsg-101 (Tumor susceptibility gene 101 protein): implicated via orthology, IEA based on TSG101 (Hsa)
- ccm-3 (Programmed cell death protein 10 homolog): marker via orthology, IEA based on PDCD10 (Hsa)
- rnr-2 (Ribonucleoside-diphosphate reductase small chain): implicated via orthology, IEA based on Rrm2 (Rno)
- aap-1 (SH2 domain-containing protein): implicated via orthology, IEA based on PIK3R1 (Hsa)
- T15B7.1 (Fibrinogen C-terminal domain-containing protein): marker via orthology, IEA based on ANGPT1 (Hsa), ANGPT2 (Hsa)
- daf-16 (Forkhead box protein O): marker via orthology, IEA based on FOXO3 (Hsa)

Further genes annotated to more specific terms (1):
pole-1
